Organism: Homo sapiens
Source: CellMarker 2.0
Tissue: Undefined
Condition: Prostate Cancer

Marker genes (2):
- IL2RA (interleukin 2 receptor subunit alpha): reported as CD25; experiment (PMID 20945402)
- CD69 (CD69 molecule): experiment (PMID 20945402)

Cell type: T cell, Undefined, Prostate Cancer
Cell Ontology: CL:0000084
Papers: Effective targeting of prostate cancer by lymphocytes redirected by a PSMA * CD3 bispecific single-chain diabody. The Prostate 2010 (PMID 20945402)
